InterPro Predicted Protein Domain Annotations
Organism: Homo sapiens
Source: Harmonizome
Protein domains predicted for gene products based on sequence similarity to known domain signatures

## Molybdate-anion transporter MOT2
Genes: SLC61A1

## Junctional protein associated with coronary artery disease
Genes: JCAD

## Pleiotrophin/Midkine, N-terminal domain
Genes: MDK, PTN

## Transcription initiation Spt4-like
Genes: SUPT4H1

## Protein-tyrosine phosphatase, KIM-containing
Genes: PTPN5, PTPN7, PTPRR

## Succinyl-CoA synthetase, beta subunit, conserved site
Genes: ACLY, SUCLA2, SUCLG2

## FAM24 family
Genes: FAM24A, FAM24B

## Condensin complex subunit 3
Genes: NCAPG

## Trafficking kinesin-binding protein domain
Genes: TRAK1, TRAK2

## Domain of unknown function DUF4587
Genes: C21orf58, PRR29

## Endothelin-like toxin
Genes: EDN1, EDN2, EDN3

## Peptidase M12B, ADAM-TS5
Genes: ADAMTS5

## Leucine-rich repeat-containing protein 37A/B like
Genes: LRRC37A, LRRC37A2, LRRC37A3, LRRC37B

## Achaete-scute transcription factor-related
Genes: ASCL1, ASCL2, ASCL3, ASCL4

## Mitochondrial outer membrane translocase complex, subunit Tom20 domain
Genes: TOMM20, TOMM20L

## Fatty acid hydroxylase
Genes: AGMO, CH25H, FA2H, FAXDC2, MSMO1, SC5D

## Alkylated DNA repair protein AlkB
Genes: ALKBH1

## Pseudouridine synthase, RsuA/RluB/C/D/E/F
Genes: RPUSD1, RPUSD2, RPUSD3, RPUSD4

## Phosphotyrosine protein phosphatase I superfamily
Genes: ACP1

## Phenylalanyl-tRNA synthetase, class IIc, mitochondrial
Genes: FARS2

## Peroxisome biogenesis factor 1
Genes: PEX1

## Basic leucine zipper transcriptional factor ATF-like 2
Genes: BATF2

## Large neutral amino acids transporter small subunit 4
Genes: SLC43A2

## Ribonuclease H domain
Genes: RNASEH1

## DNA polymerase IV
Genes: POLK

## Transmembrane protein 231
Genes: TMEM231

## Methionyl-tRNA synthetase, Zn-domain
Genes: MARS1

## Flotillin family
Genes: FLOT1, FLOT2

## DNA-directed DNA polymerase, family B, conserved site
Genes: POLA1, POLD1, REV3L

## Adenylate cylcase, type 10
Genes: ADCY10

